Organism: Mus musculus
Source: miEAA, GO Annotations indirect mature

microRNAs (2):
mmu-miR-669b-5p, mmu-miR-590-3p

microRNA set: RNA metabolic process (GO:0016070)
